resistance to chemicals: decreased (mercaptoethanol)
Saccharomyces cerevisiae S288C, Saccharomyces Genome Database phenotype annotations

Parent terms: is a resistance to chemicals: decreased

Genes whose perturbation gives this phenotype (44):
- RGA1 (GTPase-activating protein RGA1): null, homozygous diploid PMID:16380504
- UGO1 (mitofusin complex protein UGO1): null, homozygous diploid PMID:16380504
- TUP1 (chromatin-silencing transcriptional regulator TUP1): null, classical genetics PMID:35123133
- KTR7 (putative mannosyltransferase): null, homozygous diploid PMID:16380504
- DID2 (Did2p): null, homozygous diploid PMID:16380504
- MKK1 (mitogen-activated protein kinase kinase MKK1): null, homozygous diploid PMID:16380504
- SWE1 (tyrosine protein kinase SWE1): null, homozygous diploid PMID:16380504
- OPI8 (Dubious open reading frame; unlikely to encode a functional protein, based on available experimental and comparative sequence data; partially overlaps verified gene DID2/YKR035W-A): null, homozygous diploid PMID:16380504
- OST3 (dolichyl-diphosphooligosaccharide--protein glycotransferase OST3): null, homozygous diploid PMID:16380504
- BXI1 (Bxi1p): null, classical genetics, same phenotype is observed in the Sigma1278b strain background PMID:21673967
- RMD1 (Rmd1p): null, homozygous diploid PMID:16380504
- SSK22 (mitogen-activated protein kinase kinase kinase SSK22): null, homozygous diploid PMID:16380504
- ALG3 (dolichyl-P-Man:Man(5)GlcNAc(2)-PP-dolichol alpha-1,3-mannosyltransferase): null, homozygous diploid PMID:16380504
- SSK2 (mitogen-activated protein kinase kinase kinase SSK2): null, homozygous diploid PMID:16380504
- MKK2 (putative mitogen-activated protein kinase kinase MKK2): null, homozygous diploid PMID:16380504
- ARD1 (peptide alpha-N-acetyltransferase complex A subunit ARD1): null, homozygous diploid PMID:16380504
- ISW2 (DNA translocase): null, homozygous diploid PMID:16380504
- SLT2 (mitogen-activated serine/threonine-protein kinase SLT2): null, homozygous diploid PMID:16380504
- TAT2 (aromatic amino acid transmembrane transporter TAT2): null, homozygous diploid PMID:16380504
- VAM10 (Vam10p): null, homozygous diploid PMID:16380504
- ERV25 (Erv25p): null, homozygous diploid PMID:16380504
- PIP2 (oleate-activated transcription factor PIP2): null, homozygous diploid PMID:16380504
- MID2 (Mid2p): null, homozygous diploid PMID:16380504
- SSK1 (mitogen-activated protein kinase kinase kinase SSK1): null, homozygous diploid PMID:16380504
- CYC8 (transcription regulator CYC8): null, classical genetics PMID:35123133
- UBX2 (Ubx2p): null, homozygous diploid PMID:16380504
- BCK1 (mitogen-activated protein kinase kinase kinase BCK1): null, homozygous diploid PMID:16380504
- VPS30 (beclin 1): null, homozygous diploid PMID:16380504
- PMR1 (Ca(2+)/Mn(2+)-transporting P-type ATPase PMR1): null, homozygous diploid PMID:16380504
- SDO1 (guanine nucleotide exchange factor SDO1): null, classical genetics, sensitivity to reductive stress is not reversed by treatment with iron chelator BPS PMID:32944219
- ALG9 (dolichyl-P-Man:Man(6)GlcNAc(2)-PP-dolichol alpha-1,2-mannosyltransferase): null, homozygous diploid PMID:16380504
- HAC1 (transcription factor HAC1): null, homozygous diploid PMID:16380504
- ALG8 (dolichyl-P-Glc:Glc1Man(9)GlcNAc(2)-PP-dolichol alpha-1,3-glucosyltransferase): null, homozygous diploid PMID:16380504
- FPS1 (Fps1p): null, homozygous diploid PMID:16380504
- DAL81 (Dal81p): null, homozygous diploid PMID:16380504
- EDE1 (Ede1p): null, homozygous diploid PMID:16380504
- RIM101 (alkaline-responsive transcriptional regulator RIM101): null, homozygous diploid PMID:16380504
- FYV8 (Fyv8p): null, homozygous diploid PMID:16380504
- CMR2 (Cmr2p): null, homozygous diploid PMID:16380504
- CNB1 (calcineurin regulatory subunit B): null, homozygous diploid PMID:16380504
- YBL083C: null, homozygous diploid PMID:16380504
- IRE1 (bifunctional endoribonuclease/protein kinase IRE1): null, homozygous diploid PMID:16380504
- PBS2 (mitogen-activated protein kinase kinase PBS2): null, homozygous diploid PMID:16380504
- HOG1 (mitogen-activated protein kinase HOG1): null, homozygous diploid PMID:16380504; null, systematic mutation set PMID:16380504
